Organism: Homo sapiens
Source: TFLink, small-scale evidence

Targets (29):
- ABCC3 (ATP binding cassette subfamily C member 3): inferred by curator [TRRUST]; PMID 29087512, 21531766
- ABCC6 (ATP binding cassette subfamily C member 6): inferred by curator [PAZAR, TRRUST]; PMID 29087512, 18971253, 21531766
- ASXL1 (ASXL transcriptional regulator 1): chromatin immunoprecipitation assay, inferred by curator [GTRD, ReMap, TRRUST]; PMID 27924024, 29087512, 29126285, 22542624
- BMP4 (bone morphogenetic protein 4): chromatin immunoprecipitation assay, inferred by curator [GTRD, ReMap, TRRUST]; PMID 24477565, 29087512, 29126285, 27924024
- CCND1 (cyclin D1): chromatin immunoprecipitation assay, inferred by curator [GTRD, PAZAR, ReMap, TRRUST]; PMID 29126285, 18456656, 18971253, 27924024, 29087512
- DKK1 (dickkopf Wnt signaling pathway inhibitor 1): chromatin immunoprecipitation assay, inferred by curator [GTRD, ReMap, TRRUST]; PMID 29087512, 29126285, 27924024, 22015605
- FGF4 (fibroblast growth factor 4): inferred by curator [TRRUST]; PMID 29087512, 10801796
- GLI2 (GLI family zinc finger 2): chromatin immunoprecipitation assay, inferred by curator [GTRD, IntAct_via_DoRothEA, PAZAR]; PMID 21532573, 18971253, 27924024, 24234451
- GLI3 (GLI family zinc finger 3): chromatin immunoprecipitation assay, inferred by curator [GTRD, IntAct_via_DoRothEA, PAZAR, ReMap]; PMID 29126285, 24234451, 18971253, 27924024, 21532573
- HHAT (hedgehog acyltransferase): chromatin immunoprecipitation assay, inferred by curator [GTRD, IntAct_via_DoRothEA, PAZAR]; PMID 24234451, 18971253, 27924024, 24525231
- ISL1 (ISL LIM homeobox 1): chromatin immunoprecipitation assay, inferred by curator [GTRD, TRRUST]; PMID 20739473, 29087512, 27924024
- ITGA6 (integrin subunit alpha 6): chromatin immunoprecipitation assay, inferred by curator [GTRD, TRRUST]; PMID 29087512, 27924024, 22311737
- JAG1 (jagged canonical Notch ligand 1): chromatin immunoprecipitation assay, inferred by curator [GTRD, IntAct_via_DoRothEA, ReMap]; PMID 21532573, 29126285, 27924024, 24234451
- L1TD1 (LINE1 type transposase domain containing 1): chromatin immunoprecipitation assay, inferred by curator [GTRD, ReMap, TRRUST]; PMID 29087512, 22162396, 29126285, 27924024
- LHX3 (LIM homeobox 3): inferred by curator [TRRUST]; PMID 29087512, 18407919
- MKI67 (marker of proliferation Ki-67): inferred by curator [TRRUST]; PMID 20739473, 29087512
- MMP3 (matrix metallopeptidase 3): inferred by curator [TRRUST]; PMID 22184093, 29087512
- MYCN (MYCN proto-oncogene, bHLH transcription factor): chromatin immunoprecipitation assay, inferred by curator [GTRD, IntAct_via_DoRothEA, ReMap]; PMID 21532573, 29126285, 27924024, 24234451
- NANOG (Nanog homeobox): chromatin immunoprecipitation assay, inferred by curator [GTRD, KEGG_via_DoRothEA, TFactS_via_DoRothea]; PMID 15860457, 22761861, 27924024, 27899662
- NDN (necdin, MAGE family member): chromatin immunoprecipitation assay, inferred by curator [IntAct_via_DoRothEA, ReMap]; PMID 21532573, 29126285, 24234451
- NTRK3 (neurotrophic receptor tyrosine kinase 3): chromatin immunoprecipitation assay, inferred by curator [PAZAR, ReMap, TRRUST]; PMID 18971253, 29087512, 29126285, 22265740
- PAX6 (paired box 6): chromatin immunoprecipitation assay, inferred by curator [GTRD, TRRUST]; PMID 20739473, 29087512, 27924024
- PGA5 (pepsinogen A5): inferred by curator [TRRUST]; PMID 17136346, 29087512
- PLAC1 (placenta associated 1): inferred by curator [TRRUST]; PMID 29087512, 21304604
- POU4F2 (POU class 4 homeobox 2): inferred by curator [TRRUST]; PMID 20739473, 29087512
- RHO (rhodopsin): inferred by curator [TRRUST]; PMID 20739473, 29087512
- SEMA6A (semaphorin 6A): chromatin immunoprecipitation assay, inferred by curator [GTRD, ReMap, TRRUST]; PMID 29087512, 29126285, 27924024, 17671748
- TUBB3 (tubulin beta 3 class III): chromatin immunoprecipitation assay, inferred by curator [GTRD, TRRUST]; PMID 20739473, 29087512, 27924024
- VIM (vimentin): chromatin immunoprecipitation assay, inferred by curator [GTRD, ReMap, TRRUST]; PMID 20739473, 29087512, 29126285, 27924024

Transcription factor: SOX2 (SRY-box transcription factor 2)
